# 1st branchial arch mesenchyme derived from head mesoderm

Organism: Mus musculus
Source: Alliance of Genome Resources curated wild-type expression
Aspect: anatomical structure

Genes expressed here (11):
- Lbx1 (ladybird homeobox 1): (TS17, immunohistochemistry) PMID:16166380
- Fn1 (fibronectin 1): (TS13, immunohistochemistry) PMID:8306876; (TS12, immunohistochemistry) PMID:8306876
- Rhob (ras homolog family member B): (TS13, RNA in situ) PMID:10906464
- Casp3 (caspase 3): (TS15, immunohistochemistry) PMID:24650709
- Edn1 (endothelin 1): (TS15, RNA in situ) PMID:9449664
- Tcf21 (transcription factor 21): (TS15, RNA in situ) PMID:9733105
- Cxcr4 (C-X-C motif chemokine receptor 4): (TS17, immunohistochemistry) PMID:16166380
- Efna1 (ephrin A1): (TS12, RNA in situ) PMID:16466970
- Pitx2 (paired-like homeodomain transcription factor 2): (TS13, RNA in situ) PMID:11493526
- Sf3b4 (splicing factor 3b, subunit 4): (TS17, RNA in situ) PMID:31900962
- Tbx1 (T-box 1): (TS12, knock-in reporter) PMID:16284121; (TS17, knock-in reporter) PMID:16284121

Further genes annotated to more specific terms (5):
- Isl1 (ISL1 transcription factor, LIM/homeodomain)
- Yap1 (yes-associated protein 1)
- Myod1 (myogenic differentiation 1)
- Hoxa3 (homeobox A3)
- Adamts9 (ADAM metallopeptidase with thrombospondin type 1 motif 9)

Identifier: EMAPA:16130
Parent terms: is a branchial arch mesenchyme derived from head mesoderm; part of 1st branchial arch mesenchyme
Child terms with annotated genes: 1st branchial arch mandibular component mesenchyme derived from head mesoderm (7); 1st branchial arch maxillary component mesenchyme derived from head mesoderm (1)
